CCDC102B (Homo sapiens): relations recorded in curated interaction databases

CCDC102B interacts with ABI2 (IntAct/BioGRID) [PMID 25416956, 29892012, 32296183]; AK8 (IntAct/BioGRID) [PMID 25416956]; ANKRD23 (IntAct/BioGRID) [PMID 32296183]; ARFGAP3 (IntAct/BioGRID) [PMID 28514442]; ARL4A (IntAct/BioGRID) [PMID 25416956]; ARL4D (IntAct/BioGRID) [PMID 25416956]; ARRB2 (IntAct/BioGRID) [PMID 28514442]; ATG16L1 (BioGRID) [PMID 37689310]; BYSL (IntAct/BioGRID) [PMID 25416956, 32296183]; C20orf202 (IntAct/BioGRID) [PMID 32296183]; C2CD5 (IntAct/BioGRID) [PMID 28514442]; CACNB4 (IntAct/BioGRID) [PMID 32296183]; CAPN3 (IntAct/BioGRID) [PMID 32296183]; CCDC102A (BioGRID) [PMID 26186194, 33961781]; CCDC120 (IntAct/BioGRID) [PMID 25416956, 29892012, 32296183]; CCDC187 (BioGRID) [PMID 32296183]; CCDC33 (BioGRID) [PMID 25416956, 32296183]; CCDC86 (IntAct/BioGRID) [PMID 30021884]; CCHCR1 (IntAct/BioGRID) [PMID 25416956, 29892012, 32296183]; CDK1 (IntAct/BioGRID) [PMID 28514442]; CDK18 (IntAct/BioGRID) [PMID 25416956]; CEP19 (IntAct/BioGRID) [PMID 25416956, 32296183]; CEP57L1 (IntAct/BioGRID) [PMID 25416956]; CGN (IntAct/BioGRID) [PMID 28514442]; CWF19L2 (IntAct/BioGRID) [PMID 32296183].
CCDC102B interacts with DCP1B (IntAct/BioGRID) [PMID 28514442]; DCTN6 (IntAct/BioGRID) [PMID 28514442]; DISC1 (IntAct/BioGRID) [PMID 32296183]; DOCK10 (IntAct/BioGRID) [PMID 32296183]; EDC3 (IntAct/BioGRID) [PMID 28514442]; EFHC2 (IntAct/BioGRID) [PMID 32296183]; EHHADH (IntAct/BioGRID) [PMID 25416956, 31515488]; ENKD1 (IntAct/BioGRID) [PMID 25416956, 32296183]; EXOC5 (IntAct/BioGRID) [PMID 25416956]; FAM161A (IntAct/BioGRID) [PMID 25416956, 32296183]; FAM217B (IntAct/BioGRID) [PMID 32296183]; FBF1 (IntAct/BioGRID) [PMID 25416956]; FBXO7 (IntAct/BioGRID) [PMID 28514442]; FGD6 (IntAct/BioGRID) [PMID 28514442]; FH (IntAct/BioGRID) [PMID 32296183]; FLOT1 (IntAct/BioGRID) [PMID 32296183]; FNDC11 (IntAct/BioGRID) [PMID 25416956]; GEM (IntAct/BioGRID) [PMID 25416956]; GOPC (IntAct/BioGRID) [PMID 25416956, 28514442, 32296183]; GULP1 (IntAct/BioGRID) [PMID 28514442]; HDLBP (IntAct/BioGRID) [PMID 28514442]; HMG20B (IntAct/BioGRID) [PMID 25416956, 32296183]; IKZF3 (IntAct/BioGRID) [PMID 32296183]; KIFC3 (IntAct/BioGRID) [PMID 25416956]; KPNA3 (IntAct/BioGRID) [PMID 32296183].
CCDC102B interacts with KRT75 (IntAct/BioGRID) [PMID 32296183]; KRTAP13-3 (IntAct/BioGRID) [PMID 32296183]; LENG1 (IntAct/BioGRID) [PMID 25416956]; LMO4 (IntAct/BioGRID) [PMID 25416956, 32296183]; LNX1 (IntAct/BioGRID) [PMID 25416956, 29892012]; LZTS1 (IntAct/BioGRID) [PMID 32296183]; MAB21L2 (IntAct/BioGRID) [PMID 25416956]; MAGOHB (IntAct/BioGRID) [PMID 25416956, 32296183]; MAP3K7 (IntAct/BioGRID) [PMID 28514442]; MARK1 (BioGRID) [PMID 24722188]; MCM7 (IntAct/BioGRID) [PMID 25416956]; MEOX1 (IntAct/BioGRID) [PMID 32296183]; MEOX2 (BioGRID) [PMID 32296183]; MFAP1 (IntAct/BioGRID) [PMID 32296183]; MID2 (IntAct) [PMID 30886144]; MOS (IntAct/BioGRID) [PMID 25416956]; MSX2 (IntAct/BioGRID) [PMID 32296183]; NFRKB (IntAct/BioGRID) [PMID 28514442]; NIF3L1 (IntAct/BioGRID) [PMID 25416956, 32296183]; NME4 (IntAct/BioGRID) [PMID 32296183]; NR3C1 (BioGRID) [PMID 31182584]; NTAQ1 (IntAct/BioGRID) [PMID 25416956, 31515488]; NXT2 (IntAct/BioGRID) [PMID 25416956]; PDCD2L (IntAct/BioGRID) [PMID 28514442]; PFKFB4 (IntAct/BioGRID) [PMID 32296183].
CCDC102B interacts with PHAF1 (IntAct/BioGRID) [PMID 32296183]; PICK1 (IntAct/BioGRID) [PMID 32296183]; PNMA5 (IntAct/BioGRID) [PMID 25416956, 32296183]; POMC (IntAct/BioGRID) [PMID 32296183]; POP5 (IntAct/BioGRID) [PMID 25416956, 32296183]; PPP1R13B (IntAct/BioGRID) [PMID 32296183]; PPP1R18 (IntAct/BioGRID) [PMID 25416956, 32296183]; PRPF18 (IntAct/BioGRID) [PMID 32296183]; PSMA1 (IntAct/BioGRID) [PMID 25416956, 32296183]; PSMD6 (IntAct/BioGRID) [PMID 28514442]; RAD21 (IntAct/BioGRID) [PMID 28514442]; RARS1 (IntAct/BioGRID) [PMID 28514442]; RASAL3 (IntAct/BioGRID) [PMID 32296183]; RCOR3 (IntAct/BioGRID) [PMID 25416956]; RGP1 (IntAct/BioGRID) [PMID 28514442]; RSPH14 (IntAct/BioGRID) [PMID 25416956, 32296183]; RTL8A (IntAct/BioGRID) [PMID 25416956]; RTL8B (IntAct/BioGRID) [PMID 25416956]; RTL8C (IntAct/BioGRID) [PMID 32296183]; SAMD1 (IntAct/BioGRID) [PMID 28514442]; SASS6 (IntAct/BioGRID) [PMID 28514442]; SDCBP (IntAct/BioGRID) [PMID 25416956]; SEH1L (IntAct/BioGRID) [PMID 28514442]; SFN (IntAct/BioGRID) [PMID 25416956]; SGF29 (IntAct/BioGRID) [PMID 25416956].
CCDC102B interacts with SH2B1 (IntAct/BioGRID) [PMID 28514442]; SH3RF2 (IntAct/BioGRID) [PMID 32296183]; SLIRP (IntAct/BioGRID) [PMID 25416956]; SMARCD1 (IntAct/BioGRID) [PMID 32296183]; SNAPIN (IntAct/BioGRID) [PMID 32296183]; SNX1 (IntAct/BioGRID) [PMID 28514442]; SNX5 (IntAct/BioGRID) [PMID 28514442]; SNX6 (IntAct/BioGRID) [PMID 28514442]; SORBS3 (IntAct/BioGRID) [PMID 32296183]; SPATA18 (IntAct/BioGRID) [PMID 32296183]; SPATA2 (IntAct/BioGRID) [PMID 32296183]; SPG21 (IntAct/BioGRID) [PMID 25416956, 32296183]; SPRTN (IntAct/BioGRID) [PMID 28514442]; SRP54 (IntAct/BioGRID) [PMID 28514442]; STAG2 (IntAct/BioGRID) [PMID 28514442]; SYCE1 (IntAct/BioGRID) [PMID 25416956]; SYT17 (IntAct/BioGRID) [PMID 32296183]; TAB1 (IntAct/BioGRID) [PMID 28514442]; TAB2 (IntAct/BioGRID) [PMID 28514442]; TARS1 (IntAct/BioGRID) [PMID 28514442]; TARS3 (IntAct/BioGRID) [PMID 28514442]; TCEANC (IntAct/BioGRID) [PMID 32296183]; TCP10L (IntAct/BioGRID) [PMID 32296183]; TFIP11 (IntAct/BioGRID) [PMID 32296183]; TJP1 (IntAct/BioGRID) [PMID 28514442].
CCDC102B interacts with TNNI1 (IntAct/BioGRID) [PMID 32296183]; TPM3 (BioGRID) [PMID 25416956]; TRAPPC10 (IntAct/BioGRID) [PMID 28514442]; TRAPPC3 (IntAct/BioGRID) [PMID 28514442]; TRAPPC4 (IntAct/BioGRID) [PMID 28514442]; TRAPPC6B (IntAct/BioGRID) [PMID 28514442]; TRIM27 (IntAct/BioGRID) [PMID 25416956, 32296183]; TRIM54 (IntAct/BioGRID) [PMID 25416956, 32296183]; TSGA10IP (IntAct/BioGRID) [PMID 32296183]; TTC23 (IntAct/BioGRID) [PMID 32296183]; TUBA8 (BioGRID) [PMID 25416956]; UACA (IntAct/BioGRID) [PMID 28514442]; UBXN1 (IntAct/BioGRID) [PMID 28514442]; USF2 (IntAct/BioGRID) [PMID 28514442]; VPS26B (IntAct/BioGRID) [PMID 26496610]; VPS52 (IntAct/BioGRID) [PMID 32296183]; XBP1 (IntAct/BioGRID) [PMID 28514442]; ZBTB32 (IntAct/BioGRID) [PMID 32296183]; ZBTB42 (IntAct/BioGRID) [PMID 32296183]; ZC2HC1C (IntAct/BioGRID) [PMID 32296183]; ZNF20 (IntAct/BioGRID) [PMID 25416956, 32296183]; ZNF250 (IntAct/BioGRID) [PMID 25416956]; ZNF572 (IntAct/BioGRID) [PMID 25416956]; ZNF620 (IntAct/BioGRID) [PMID 32296183]; ZNF622 (IntAct/BioGRID) [PMID 28514442].
CCDC102B interacts with ZNF688 (IntAct/BioGRID) [PMID 32296183]; ZNF774 (IntAct/BioGRID) [PMID 32296183]; ZNF785 (BioGRID) [PMID 32296183].